Organism: Mus musculus
Source: MSigDB 2026.2.Mm, GO biological process

Members (44):
Akt1, App, Arrb2, Cactin, Ccdc134, Cd300a, Cd300lf, Cd36, Esr1, Fam118b, Gdi1, Gfi1, Gm6377, Gpr108, Gps2, Hsp90b1, Ikbip, Irak3, Irf1, Irf4, Irf7, Lgr4, Lrch4, Lrrc14, Mfhas1,
Nfkbil1, Nlrp6, Otud4, Pdpk1, Pik3ap1, Ptgs2os, Rnf115, S100a8, S100a9, Sarm1, Smad6, Smpdl3b, Smurf1, Smurf2, Tasl, Tgfb1, Trim30a, Tyro3, Ywhae

Gene list: GOBP_REGULATION_OF_TOLL_LIKE_RECEPTOR_SIGNALING_PATHWAY
regulation of toll-like receptor signaling pathway
Exact source: GO:0034121
